Lacrimation abnormality
Homo sapiens, Human Phenotype Ontology gene annotations

Abnormality of tear production.

Identifier: HP:0000632
Synonyms: Abnormality of tear production
Parent terms: is a Abnormal eye physiology
Child terms with annotated genes: Decreased lacrimation (28); Epiphora (33); Gustatory lacrimation (6)

Genes with this phenotype in their diseases (34):
- BAZ1B (bromodomain adjacent to zinc finger domain 1B): Williams syndrome (ORPHA:904, occasional)
- BUD23 (BUD23 rRNA methyltransferase and ribosome maturation factor): Williams syndrome (ORPHA:904, occasional)
- CHD7 (chromodomain helicase DNA binding protein 7): CHARGE syndrome (ORPHA:138, occasional)
- CLIP2 (CAP-Gly domain containing linker protein 2): Williams syndrome (ORPHA:904, occasional)
- COL8A2 (collagen type VIII alpha 2 chain): Posterior polymorphous corneal dystrophy (ORPHA:98973, very rare)
- DNAJC30 (DnaJ heat shock protein family (Hsp40) member C30): Williams syndrome (ORPHA:904, occasional)
- EIF4H (eukaryotic translation initiation factor 4H): Williams syndrome (ORPHA:904, occasional)
- ELN (elastin): Williams syndrome (ORPHA:904, occasional)
- EYA1 (EYA transcriptional coactivator and phosphatase 1): branchiootorenal syndrome 1 (OMIM:113650)
- FKBP6 (FKBP prolyl isomerase family member 6 (inactive)): Williams syndrome (ORPHA:904, occasional)
- GRHL2 (grainyhead like transcription factor 2): Posterior polymorphous corneal dystrophy (ORPHA:98973, very rare)
- GTF2I (general transcription factor IIi): Williams syndrome (ORPHA:904, occasional)
- GTF2IRD1 (GTF2I repeat domain containing 1): Williams syndrome (ORPHA:904, occasional)
- GTF2IRD2 (GTF2I repeat domain containing 2): Williams syndrome (ORPHA:904, occasional)
- LIFR (LIF receptor subunit alpha): Stüve-Wiedemann syndrome (ORPHA:3206, frequent)
- LIMK1 (LIM domain kinase 1): Williams syndrome (ORPHA:904, occasional)
- METTL27 (methyltransferase like 27): Williams syndrome (ORPHA:904, occasional)
- NCF1 (neutrophil cytosolic factor 1): Williams syndrome (ORPHA:904, occasional)
- OCRL (OCRL inositol polyphosphate-5-phosphatase): Oculocerebrorenal syndrome of Lowe (ORPHA:534, occasional)
- OVOL2 (ovo like zinc finger 2): Posterior polymorphous corneal dystrophy (ORPHA:98973, very rare)
- PAX3 (paired box 3): Waardenburg syndrome type 1 (ORPHA:894, very frequent)
- RFC2 (replication factor C subunit 2): Williams syndrome (ORPHA:904, occasional)
- SCN9A (sodium voltage-gated channel alpha subunit 9): paroxysmal extreme pain disorder (OMIM:167400)
- SEMA3E (semaphorin 3E): CHARGE syndrome (ORPHA:138, occasional)
- SIX1 (SIX homeobox 1): branchiootorenal syndrome 1 (OMIM:113650)
- STX1A (syntaxin 1A): Williams syndrome (ORPHA:904, occasional)
- TBL2 (transducin beta like 2): Williams syndrome (ORPHA:904, occasional)
- TMEM270 (transmembrane protein 270): Williams syndrome (ORPHA:904, occasional)
- TP63 (tumor protein p63): EEC syndrome (ORPHA:1896, very frequent)
- TWIST2 (twist family bHLH transcription factor 2): Focal facial dermal dysplasia type III (ORPHA:1807, occasional)
- UBR1 (ubiquitin protein ligase E3 component n-recognin 1): Johanson-Blizzard syndrome (ORPHA:2315, frequent)
- VPS37D (VPS37D subunit of ESCRT-I): Williams syndrome (ORPHA:904, occasional)
- VSX1 (visual system homeobox 1): Posterior polymorphous corneal dystrophy (ORPHA:98973, very rare)
- ZEB1 (zinc finger E-box binding homeobox 1): Posterior polymorphous corneal dystrophy (ORPHA:98973, very rare)

Genes in whose patients this phenotype was looked for and not seen (1):
- ZFHX2 (zinc finger homeobox 2): indifference to pain, congenital, autosomal dominant (OMIM:147430, 0/6)

Further genes annotated to more specific terms (59):
- AAAS (aladin WD repeat nucleoporin)
- ALX4 (ALX homeobox 4)
- AP1B1 (adaptor related protein complex 1 subunit beta 1)
- ATOH7 (atonal bHLH transcription factor 7)
- CHN1 (chimerin 1)
- CLDN10 (claudin 10)
- COL17A1 (collagen type XVII alpha 1 chain)
- CYP1B1 (cytochrome P450 family 1 subfamily B member 1)
- DKC1 (dyskerin pseudouridine synthase 1)
- DST (dystonin)
- ELP1 (elongator acetyltransferase complex subunit 1)
- ERCC4 (ERCC excision repair 4, endonuclease catalytic subunit)
- ERCC6 (ERCC excision repair 6, chromatin remodeling factor)
- ERCC8 (ERCC excision repair 8, CSA ubiquitin ligase complex subunit)
- FAS (Fas cell surface death receptor)
- FGF10 (fibroblast growth factor 10)
- FGFR2 (fibroblast growth factor receptor 2)
- FGFR3 (fibroblast growth factor receptor 3)
- FOXL2 (forkhead box L2)
- FZD4 (frizzled class receptor 4)
- GMPPA (GDP-mannose pyrophosphorylase A)
- GNAQ (G protein subunit alpha q)
- HLA-DRB1 (major histocompatibility complex, class II, DR beta 1)
- IGSF3 (immunoglobulin superfamily member 3)
- KRT12 (keratin 12)
- KRT3 (keratin 3)
- LRP1 (LDL receptor related protein 1)
- LTBP2 (latent transforming growth factor beta binding protein 2)
- MADD (MAP kinase activating death domain)
- MAFB (MAF bZIP transcription factor B)
- MAPT (microtubule associated protein tau)
- MRAP (melanocortin 2 receptor accessory protein)
- MYOC (myocilin)
- NDC1 (NDC1 transmembrane nucleoporin)
- NDP (norrin cystine knot growth factor NDP)
- NGLY1 (N-glycanase 1)
- NHP2 (NHP2 ribonucleoprotein)
- NLRP3 (NLR family pyrin domain containing 3)
- NOP10 (NOP10 ribonucleoprotein)
- PARN (poly(A)-specific ribonuclease)
- PAX1 (paired box 1)
- PIGQ (phosphatidylinositol glycan anchor biosynthesis class Q)
- PRDM12 (PR/SET domain 12)
- PRNP (prion protein (Kanno blood group))
- PTPN22 (protein tyrosine phosphatase non-receptor type 22)
- SALL4 (spalt like transcription factor 4)
- SDHD (succinate dehydrogenase complex subunit D)
- SEMA4A (semaphorin 4A)
- SETBP1 (SET binding protein 1)
- SIX5 (SIX homeobox 5)
- SLC12A2 (solute carrier family 12 member 2)
- SLC39A14 (solute carrier family 39 member 14)
- SOX10 (SRY-box transcription factor 10)
- SREBF1 (sterol regulatory element binding transcription factor 1)
- TACSTD2 (tumor associated calcium signal transducer 2)
- TEK (TEK receptor tyrosine kinase)
- TINF2 (TERF1 interacting nuclear factor 2)
- TRAPPC11 (trafficking protein particle complex subunit 11)
- TYMS (thymidylate synthetase)
